Transcription factor: TIGD3 (tigger transposable element derived 3)
Species: Homo sapiens
Database: ChEA3 tissue library, all tissues
Content: genes co-expressed with the factor in samples of this tissue

Co-expressed genes (300):
PRSS33, TNFRSF10C, ABTB1, CXCR1, FPR1, CXCR2, ZDHHC18, CEACAM3, NFAM1, CSF3R, ADAM8, ADGRE3, MMP25, MYO1F, VSIR, R3HDM4, ICAM3, P2RY13, CCR3, FPR2, CSF2RB, ARRB2, NCF1B, FRAT1, FAM157A,
SMAP2, GLT1D1, WAS, MSRB1, LLNLF-173C4.2, FCGR3B, DOK3, LRRC25, RASGRP4, NADK, YPEL3, LILRB3, DPEP2, ADGRG3, PTAFR, PHOSPHO1, LILRA2, NCF1, XPO6, HLA-C, ATG16L2, FGD3, FFAR2, FKBP8, EVI2B,
CFP, CPPED1, GPSM3, VNN2, TREML2, FMNL1, REC8, SIRPB2, SIGLEC5, LILRA1, ADGRE5, GMIP, SIRPB1, MNDA, VASP, PSORS1C1, SPI1, NCF2, MOB3A, ARHGAP9, AC018755.18, IFITM2, SELPLG, ITGAX, PROK2,
HCK, MXD1, TLR9, CORO1A, RGS14, HLA-B, TREM1, FCHO1, RIPOR2, SHKBP1, RP11-506H20.2, NCF1C, HCG27, APOBR, B3GNT8, HLA-E, C5AR1, PIK3CD, THEMIS2, NLRP12, RP11-34P13.15, ALOX5, MEFV, FGR, SSH2,
EFHD2, DLL1, CHST15, AQP9, LFNG, FRAT2, JAML, SLC45A4, ARHGAP25, RNF166, SLC12A9, CYP4F3, RASSF2, ARAP3, TAGAP, SECTM1, CLEC7A, RNF149, TRAPPC14, TMEM71, TLR8, NCF4, RARA, CYTH4, ARHGAP45,
ABCA7, PPP1R18, DHX34, LSP1, IL17RA, CDC42SE1, ARHGAP27, STK40, S1PR4, MED25, ARHGAP30, GRK6, CD300LB, DLL3, ARAP1, RP11-232D9.1, SELL, RP11-34P13.16, LITAF, TLR2, SIGLEC14, LLNLF-176F2.1, LPAR2, TLR6, RP11-206L10.2,
H3-3A, APOBEC3A, RAF1, TXNIP, PRKCD, TMEM154, LILRA6, PILRA, LYN, HRH2, ITM2B, NBEAL2, AMPD2, IL6R, FLOT2, SOWAHD, GCA, COTL1, GRK2, CCDC88B, SLC11A1, LIMD2, ROR1, AKNA, INKA2,
LRCH4, PLEKHG3, SH2D3C, SIPA1, RP4-669L17.8, PREX1, MBOAT7, CLEC4E, RASGRP2, SEC14L1, TLR1, HCLS1, PSTPIP1, RP11-292B8.2, PLPPR2, FUT7, XKR8, ACAP1, PRMT2IP, TREML4, PPM1F, BCL6, PCBP4, DYSF, ELL,
RP1-229K20.5, KDM6B, SAP25, CYBC1, NLRP1, SIGLEC9, LILRA5, SHISA5, PLCB2, TREML3P, NOD2, FCGR3A, ZNF746, SLC25A39, RGL2, CSK, AC005488.11, MAP3K3, UNC119, GNAI2, MEGF9, ZNF467, AP5B1, RIN3, ADGRE2,
DENND3, STAT5B, RHOG, C10orf105, WIPF1, IMPDH1, TUBB3, KCNE3, LRP10, NHSL2, PHC2, SLC44A2, SLC2A4, STXBP2, DGCR2, PLXNC1, IQSEC1, TFEB, PADI4, JPT1, HBA2, PRKD2, LCP1, APBB1IP, RPS6KA1,
UNC13D, PPM1M, DEF8, RP11-120K18.3, TCIRG1, C19orf38, RNF24, HLA-A, TNFRSF1B, CTSS, TBXAS1, OSCAR, NAMPT, RXRA, C11orf21, PTPN6, IL1R2, TGFB1, PBX2, SH3BP1, MZT2A, FAM133A, RASSF5, CLEC12B, NTNG2,
SLC6A6, GYPC, HES6, STAT6, HBA1, SLC12A6, TECPR2, GLIPR2, SLC46A2, DDAH2, LINGO3, NUAK2, CLDN9, RP11-472B18.1, LRRK2, AGTRAP, GPBAR1, PLBD1, BST1, REM2, CD37, LLNLF-173C4.1, SORL1, HCAR2, FGL2
